Organism: Bos taurus
Source: Gene Ontology annotations
Aspect: cellular component
Evidence codes: IEA electronic annotation

Genes annotated directly (2):
- MLH1 (mutL homolog 1): part of, IEA
- MLH3 (mutL homolog 3): part of, IEA

GO term: MutLgamma complex
A heterodimer involved in the recognition of base-base and small insertion/deletion mismatches. In S. cerevisiae the complex consists of two subunits, Mlh1 and Mlh3.
Identifier: GO:0097587
Parent terms: is a mismatch repair complex
